GO term: signal transduction
Species: Candida tropicalis MYA-3404
Database: Gene Ontology annotations
Description: The cellular process in which a signal is conveyed to trigger a change in the activity or state of a cell. Signal transduction begins with reception of a signal (e.g. a ligand binding to a receptor or receptor activation by a stimulus such as light), or for signal transduction in the absence of ligand, signal-withdrawal or the activity of a constitutively active receptor. Signal transduction ends with regulation of a downstream cellular process, e.g. regulation of transcription or regulation of a metabolic process. Signal transduction covers signaling from receptors located on the surface of the cell and signaling via molecules located within the cell. For signaling between cells, signal transduction is restricted to events at and within the receiving cell.
Identifier: GO:0007165
Parent terms: is a cellular process; is a regulation of cellular process; part of cell communication; part of signaling; part of cellular response to stimulus
Child terms with annotated genes: signal transduction involved in filamentous growth (9); G protein-coupled receptor signaling pathway (9); hormone-mediated signaling pathway (1); intracellular signal transduction (118); apoptotic signaling pathway (3)
Aspect: biological process
Evidence codes: IEA electronic annotation

Genes annotated directly: acts upstream of or within, IEA (44):
RGD1, IRA2, CPP1, LRG1, SAC7, ZCF23, RTS1, RHO3, MSS4, ZCF11, RAS2, RGA2, CTRG_03129, KIS1, RHB1, CTRG_02911, BUD2, RAS1, GPA2, CAG1, RIM15, BEM2, STE50, HGT4, PLC1,
MKC1, IQG1, KIS2, BEM3, FUN31, NIK1, GSP1, SNF7, ECM25, PKC1, CPH1, RSR1, BCY1, CYR1, SLN1, RIM101, CHK1, PDE2, CDC55

Further genes annotated to more specific terms (104):
- ARF1 (Arf1p)
- ARF2 (Arf family GTPase)
- ARF3 (Arf3p)
- ARL1 (Arf family GTPase)
- ARL3 (Arf family GTPase)
- ASC1 (40S ribosomal protein RACK1)
- BUB1 (protein kinase)
- BUB2 (Bub2p)
- BUD5 (Ras family guanine nucleotide exchange factor)
- CDC24 (Rho family guanine nucleotide exchange factor)
- CDC42 (Rho family GTPase)
- CDC5 (polo kinase)
- CEK1 (mitogen-activated serine/threonine-protein kinase)
- CKA2 (casein kinase 2 catalytic subunit)
- CKB1 (casein kinase 2 regulatory subunit)
- CKB2 (casein kinase 2 regulatory subunit)
- CMP1 (calcineurin catalytic subunit A)
- CNB1 (calcineurin regulatory subunit B)
- CRL1 (Rho family GTPase)
- CRZ1 (DNA-binding transcription factor)
- CSC25 (Ras family guanine nucleotide exchange factor)
- CST20 (mitogen-activated protein kinase kinase kinase kinase)
- CTRG_00616 (Rab family GTPase)
- CTRG_02403 (uncharacterized protein)
- CTRG_02445 (uncharacterized protein)
- CTRG_02793 (PIKK family serine/threonine-protein kinase)
- CTRG_03920 (metalloendopeptidase)
- CTRG_03964 (uncharacterized protein)
- CTRG_04268 (ubiquinol--cytochrome-c reductase subunit 10)
- CTRG_04392 (ERMES complex Ca(2+)-binding regulatory GTPase)
- CTRG_04632 (Arf family GTPase)
- CTRG_04858 (uncharacterized protein)
- CTRG_05289 (phosphoinositide 5-phosphatase)
- CTRG_05655 (cornichon family protein)
- CTRG_05775 (phosphatidylinositol-3-/phosphoinositide 5-phosphatase)
- CTRG_06238 (phosphatidylinositol 4-kinase PIK1a)
- DCK1 (guanine nucleotide exchange factor DCK1)
- DCK2 (Dck2p)
- DCP2 (decapping enzyme complex catalytic subunit)
- DDC1 (Ddc1p)
- DFI1 (Dfi1p)
- ERG251 (Erg251p)
- FAR1 (cyclin-dependent protein serine/threonine kinase inhibiting protein)
- GIN1 (chromatin-modulating protein)
- GLC7 (type 1 serine/threonine-protein phosphatase catalytic subunit)
- GPR1 (Gpr1p)
- HAC1 (transcription factor)
- HMS1 (Hms1p)
- HOG1 (mitogen-activated protein kinase)
- HSP90 (Hsp90 family chaperone)
- HST7 (mitogen-activated protein kinase kinase)
- IML1 (Iml1p)
- INP51 (phosphoinositide 5-phosphatase)
- IRE1 (bifunctional endoribonuclease/protein kinase)
- LTE1 (mitotic regulator)
- MAD2 (spindle checkpoint protein)
- MDS3 (Mds3p)
- MEC1 (protein kinase)
- MEC3 (Mec3p)
- MEP2 (ammonium permease)
- MOH1 (Moh1p)
- MPS1 (serine/threonine/tyrosine protein kinase)
- PBS2 (mitogen-activated protein kinase kinase)
- PHO84 (phosphate transporter)
- PIKA (1-phosphatidylinositol 4-kinase)
- PTP3 (tyrosine protein phosphatase)
- RAC1 (Rho family GTPase)
- RAD53 (serine/threonine/tyrosine protein kinase)
- RAD9 (chromatin-binding protein)
- RCN1 (Rcn1p)
- RHO1 (Rho family GTPase)
- RHO2 (Rho family GTPase)
- ROM2 (Rho family guanine nucleotide exchange factor)
- RTG3 (Rtg3p)
- SDS22 (type 1 protein phosphatase-activating protein)
- SEC4 (Rab family GTPase)
- SGO1 (Sgo1p)
- SIT4 (type 2A-related serine/threonine-protein phosphatase)
- SKN7 (kinase-regulated stress-responsive transcription factor)
- SKO1 (Sko1p)
- SRR1 (Srr1p)
- SSK1 (mitogen-activated protein kinase kinase kinase)
- SSK2 (mitogen-activated protein kinase kinase kinase)
- SST2 (GTPase-activating protein)
- SSU81 (osmosensor)
- STE18 (Ste18p)
- STE2 (alpha-factor pheromone receptor)
- STE3 (Ste3p)
- STE4 (G protein subunit beta)
- STT4 (1-phosphatidylinositol 4-kinase)
- SUR7 (Sur7p)
- TEL1 (DNA-binding protein kinase)
- TEM1 (Ras family GTPase)
- TRX1 (thioredoxin)
- VPS21 (Rab family GTPase)
- VPS34 (phosphatidylinositol 3-kinase)
- YPD1 (Ypd1p)
- YPT1 (Rab family GTPase)
- YPT31 (Rab family GTPase)
- YPT52 (Rab family GTPase)
- YPT53 (Rab family GTPase)
- YPT7 (Ypt7p)
- YPT72 (Rab family GTPase)
- YRB1 (Ran GTPase-binding protein)
